Organism: Homo sapiens
Source: Enrichr library DisGeNET
Set type: genes associated with a disease
Resource: https://www.disgenet.org

Genes (21):
ACE, AGT, CACNA1C, CALM1, CASQ2, CAV3, HADHA, HRAS, JUP, KCNQ1, MYH6, MYH7, MYLK2, RYR1, RYR2, SCN5A, SOST, TECRL, TNNT2, TRDN, TTN

Set: Sudden death
